Organism: Homo sapiens
Source: DoRothEA, low-confidence levels D and E
Confidence scale: A (highest, curated) to E (lowest, predicted from motifs or co-expression)

Confidence E, positive mode of regulation (295):
ABCC10, ABI2, ACOT11, ACSF3, ADAMTS13, AGK, ANAPC4, ANKAR, ANKRD26, ANKRD36, ARL10, ARL17A, ASB3, ATAT1, ATM, ATP10D, ATXN3, BBS1, BIVM, C12orf76, C2CD3, C2CD5, C4orf36, C5orf63, CAPRIN2,
CARF, CATSPER2, CATSPERT, CBFA2T2, CCDC14, CCDC180, CCDC191, CCDC30, CCDC66, CCDC7, CCNT2, CDRT4, CEP135, CEP164, CEP290, CEP43, CEP44, CEP78, CFAP43, CFAP54, CFAP70, CHIC1, CLHC1, COA1, COG7,
COL4A5, CRMP1, CROCC, CTNND1, CTPS2, CUL9, DBF4B, DCAF17, DCDC1, DDX17, DMAP1, DMTF1, DNAAF10, DZANK1, ELP1, EPCIP, EPG5, EPM2AIP1, EVL, FAM149B1, FAM156A, FAM227A, FAM227B, FAM228B, FANCL,
FBF1, FBXO15, FBXO22, FBXO24, FRA10AC1, FSIP2, GABPB2, GARNL3, GOLGA6L9, GOLGA8R, GPALPP1, GPATCH1, GPR135, GRIPAP1, GSG1, HEMK1, HEMK2, HERC4, HIBCH, ICE2, IMPG1, INTU, JMJD7-PLA2G4B, KCNC4, KIAA0753,
KIAA1328, KIF27, KIF3A, L3MBTL1, LHX4, LMLN, LRCH3, LRRC37A3, LYRM7, MARVELD2, MATR3, MCMDC2, MDM4, METTL3, MIPOL1, MKS1, MOK, MON2, MORN1, MPHOSPH9, MROH7, N4BP2, N4BP2L2, NAPEPLD, NCBP1,
NISCH, NPHP1, NPIPA7, NRDE2, NSUN6, NUMA1, NVL, OPHN1, ORC4, PABIR3, PCDHGA6, PCDHGA7, PCYOX1L, PHC1, PHF6, POGZ, POLG2, PPT2-EGFL8, PREPL, PROSER3, PRPF3, PSTK, PTCD2, PTCD3, PUS7L,
RABL2A, RABL2B, RALGPS1, RANBP10, RBM12B, RBM41, RBM4B, RGS17, RIC3, RNPC3, RPAP2, RPGRIP1L, RPRD1A, RUFY2, RUFY3, SCAI, SHISA9, SLC13A4, SLC25A14, SLC60A2, SLC71A3P, SLX4IP, SMIM8, SMPD3, SPDYE1,
SPEF2, SPICE1, SPIN2A, SPIN3, STX16, SUDS3, SUPT20H, SYCP3, TAS2R14, TAS2R4, TAS2R5, TBC1D31, TBC1D32, TCHP, TEX9, TMEM161B, TMEM182, TMEM212, TMEM260, TNRC18, TNRC6C, TRAF1, TRAF5, TRIM52, TRIM66,
TRMT10B, TRMT13, TRMT9B, TSC2, TTC14, TTC5, TTLL3, TUBE1, UBAP1L, UBN2, USP49, WDPCP, WDR27, WDR59, WDR73, XPNPEP3, ZBTB37, ZBTB8B, ZC3H11D, ZC3H12B, ZDHHC21, ZFP14, ZFP30, ZFP62, ZKSCAN1,
ZKSCAN7, ZMAT1, ZNF10, ZNF132, ZNF135, ZNF138, ZNF140, ZNF236, ZNF248, ZNF276, ZNF283, ZNF320, ZNF337, ZNF382, ZNF397, ZNF417, ZNF418, ZNF439, ZNF44, ZNF443, ZNF445, ZNF454, ZNF471, ZNF493, ZNF497,
ZNF506, ZNF518A, ZNF519, ZNF525, ZNF527, ZNF528, ZNF529, ZNF540, ZNF544, ZNF549, ZNF568, ZNF585A, ZNF585B, ZNF587, ZNF594, ZNF605, ZNF606, ZNF660, ZNF662, ZNF667, ZNF674, ZNF678, ZNF713, ZNF717, ZNF718,
ZNF736, ZNF774, ZNF780B, ZNF782, ZNF785, ZNF789, ZNF790, ZNF808, ZNF81, ZNF814, ZNF827, ZNF83, ZNF84, ZNF841, ZNF875, ZNF891, ZNF90, ZNF91, ZSCAN18, ZSCAN30

Transcription factor: ZNF793 (zinc finger protein 793)
